Organism: Caenorhabditis elegans
Source: WormEnrichr library GO Biological Process AutoRIF
Set type: genes linked to the term through PubMed papers that mention both

Genes (77):
arf-1 xnd-1 misc-1 apl-1 daf-12 daf-7 par-3 gck-3 vit-1 fem-2 par-6 spd-2 pgl-1 epg-2 lgl-1 cdc-42 gpr-1 pak-1 elt-2 daf-18 hlh-25 vit-2 lin-5 agef-1 let-502
kri-1 ced-3 cbs-2 fkh-9 fat-7 lin-3 mab-3 ham-1 max-2 spd-5 rga-2 unc-116 sepa-1 rho-1 vit-5 mel-11 pkc-3 plk-1 rrf-3 unc-52 rhgf-2 rab-5 fat-6 dbl-1 nos-1
daf-2 hlh-30 lin-32 gld-1 spk-1 goa-1 daf-16 mev-1 tcc-1 rsks-1 unc-101 oxi-1 chin-1 moa-1 ced-13 par-5 rheb-1 moa-2 gld-4 nos-2 unc-97 egl-1 gld-2 wee-1.3 let-23
dpy-18 gck-1

Gene list: regulation of cell size (GO:0008361)
